# 11-beta-hydroxysteroid dehydrogenase (NAD+) activity

Organism: Bos taurus
Source: Gene Ontology annotations
Aspect: molecular function
Evidence codes: IBA biological aspect of ancestor; IEA electronic annotation

Catalysis of the reaction: an 11-beta-hydroxysteroid + NAD+ = an 11-oxosteroid + NADH + H+.

Genes annotated directly (1):
- HSD11B2 (hydroxysteroid 11-beta dehydrogenase 2): enables, IBA; IEA

Identifier: GO:0070523
Parent terms: is a steroid dehydrogenase activity, acting on the CH-OH group of donors, NAD or NADP as acceptor
